ARPC4 (Homo sapiens): relations recorded in curated interaction databases

ARPC4 interacts with ACE2 (BioGRID) [PMID 34709727, 36057605]; ACTB (BioGRID) [PMID 35271311]; ACTC1 (BioGRID) [PMID 30890647]; ACTN4 (BioGRID) [PMID 35271311]; ACTR2 (BIND/IntAct/DIP/BioGRID) [PMID 11741539, 11805826, 20404198, 22863883, 22939629, 24981860 and 7 more]; ACTR3 (BIND/IntAct/DIP/BioGRID) [PMID 11741539, 11805826, 20404198, 22863883, 22939629, 24981860 and 5 more]; ACTR3B (IntAct/BioGRID) [PMID 17353931, 24981860, 28514442, 29568061, 33961781]; AGR2 (BioGRID) [PMID 30575818]; ANLN (IntAct/BioGRID) [PMID 26496610, 31586073]; APP (BIND); ARPC1A (IntAct/DIP/BioGRID) [PMID 11805826, 22939629, 24981860, 26344197, 26655834, 33961781]; ARPC1B (BIND/IntAct/DIP/BioGRID) [PMID 11741539, 20404198, 22863883, 22939629, 24981860, 26186194 and 6 more]; ARPC2 (BIND/IntAct/DIP/BioGRID) [PMID 11162547, 11741539, 11805826, 20404198, 22863883, 22939629 and 6 more]; ARPC3 (IntAct/DIP/BioGRID) [PMID 11162547, 11805826, 20404198, 22863883, 22939629, 23148219 and 7 more]; ARPC5 (BIND/IntAct/DIP/BioGRID) [PMID 11162547, 11741539, 11805826, 12451597, 20404198, 22863883 and 6 more]; ARPC5L (IntAct/DIP/BioGRID) [PMID 16169070, 22863883, 22939629, 24981860, 26344197, 26655834 and 3 more]; ASXL2 (BioGRID) [PMID 36180891]; ASXL3 (BioGRID) [PMID 36180891]; ATF2 (BIND) [PMID 15546613]; BAG1 (BioGRID) [PMID 22863883]; BCL7C (IntAct/BioGRID) [PMID 24981860]; BIRC3 (BioGRID) [PMID 30948266]; BMI1 (IntAct) [PMID 34316702]; BTF3 (BioGRID) [PMID 33644029]; CALD1 (BioGRID) [PMID 35271311].
ARPC4 interacts with CALM1 (BioGRID) [PMID 35271311]; CALM2 (BioGRID) [PMID 35271311]; CALM3 (BioGRID) [PMID 35271311]; CALU (BioGRID) [PMID 22863883]; CAPZA2 (IntAct/BioGRID) [PMID 26496610]; CAPZB (BioGRID) [PMID 35271311]; CCNF (BioGRID) [PMID 36114006]; CDK9 (BioGRID) [PMID 26209609]; CDKN2AIP (IntAct/BioGRID) [PMID 26496610]; CEBPA (BIND) [PMID 15588942]; CEBPD (BIND) [PMID 15588942]; CEBPE (BIND) [PMID 15588942]; CFTR (IntAct/BioGRID) [PMID 26618866, 29924966]; CHMP4C (BioGRID) [PMID 31586073]; CHURC1 (IntAct/BioGRID) [PMID 24981860]; CLEC4D (BioGRID) [PMID 34709727]; CLEC4E (BioGRID) [PMID 34709727]; CLK1 (BioGRID) [PMID 26167880]; CREBBP (BIND) [PMID 15619633]; CTBP1 (IntAct) [PMID 31041561]; CTTN (BioGRID) [PMID 11018051, 35271311]; DAPK1 (IntAct/BioGRID) [PMID 32707033]; DBN1 (IntAct/BioGRID) [PMID 26496610]; DISC1 (IntAct/BioGRID) [PMID 29961565]; DNALI1 (IntAct/BioGRID) [PMID 27173435].
ARPC4 interacts with DNMT1 (BIND) [PMID 15688037]; DNMT3A (BIND) [PMID 15688037]; DNMT3B (BIND) [PMID 15688037]; DOT1L (BioGRID) [PMID 35850772]; DUX4 (BioGRID) [PMID 26816005]; E2F1 (BIND) [PMID 10766737, 11799067]; E2F2 (BIND) [PMID 10766737]; E2F3 (BIND) [PMID 10766737]; E2F4 (BIND) [PMID 10766737, 11799067, 15525513, 15782160]; ECT2 (BioGRID) [PMID 31586073]; EFHD2 (BioGRID) [PMID 26344197]; EFTUD2 (BioGRID) [PMID 28515276]; EIF1B (IntAct) [PMID 17353931]; EIF3K (IntAct/BioGRID) [PMID 27173435]; ELAVL1 (BioGRID) [PMID 19322201]; ELP3 (BIND) [PMID 15616580]; ENO1 (BioGRID) [PMID 22658674]; ESR2 (BioGRID) [PMID 29509190]; EZH2 (BioGRID) [PMID 36517590]; FANCD2 (BioGRID) [PMID 31180492]; FAS (BioGRID) [PMID 34917906]; FBP1 (BioGRID) [PMID 32041737]; FHIP2B (IntAct) [PMID 34882091]; FKBP10 (BioGRID) [PMID 22863883]; FLNA (IntAct/BioGRID) [PMID 26496610].
ARPC4 interacts with FN1 (IntAct/BioGRID) [PMID 19738201]; FOXO1 (BioGRID) [PMID 36964488]; FUBP1 (BioGRID) [PMID 22863883]; GRB2 (IntAct) [PMID 12577067]; GRPEL1 (BioGRID) [PMID 22863883]; H3-4 (BIND) [PMID 15619633, 16025112]; H4C1 (BIND) [PMID 15688037]; H4C11 (BIND) [PMID 15688037]; H4C12 (BIND) [PMID 15688037]; H4C13 (BIND) [PMID 15688037]; H4C14 (BIND) [PMID 15688037]; H4C15 (BIND) [PMID 15688037]; H4C16 (BIND) [PMID 15688037]; H4C2 (BIND) [PMID 15688037]; H4C3 (BIND) [PMID 15688037]; H4C4 (BIND) [PMID 15688037]; H4C5 (BIND) [PMID 15688037]; H4C6 (BIND) [PMID 15688037]; H4C8 (BIND) [PMID 15688037]; H4C9 (BIND) [PMID 15688037]; HDAC1 (BIND) [PMID 15619633, 15688037]; HDAC2 (BIND) [PMID 15619633]; HDAC3 (BIND) [PMID 15619633]; HDAC4 (BIND) [PMID 15619633]; HDAC5 (BIND) [PMID 15619633].
ARPC4 interacts with HDAC6 (BioGRID) [PMID 35676659]; HES1 (BIND) [PMID 15546612]; HSPA5 (BioGRID) [PMID 36042349]; HSPA8 (BioGRID) [PMID 32687490]; IFITM1 (BioGRID) [PMID 34709727]; IFITM3 (BioGRID) [PMID 34709727]; IGF2BP3 (BioGRID) [PMID 35031058]; INSL3 (BioGRID) [PMID 33961781]; IQGAP1 (IntAct/BioGRID) [PMID 26496610]; ITGA4 (BioGRID) [PMID 22623428]; JUN (BIND/IntAct) [PMID 15546613, 25609649]; KAT2B (BIND) [PMID 15616580]; KAT6A (BioGRID) [PMID 36180891]; KIF14 (BioGRID) [PMID 31586073]; KIF20A (BioGRID) [PMID 31586073]; KRT25 (BIND) [PMID 15546612]; LPP (BioGRID) [PMID 22863883]; LRRK2 (BioGRID) [PMID 20876399]; MAPRE1 (BioGRID) [PMID 35271311]; MAPT (IntAct) [PMID 32812023, 35063084]; MAX (BIND) [PMID 12808131]; MCM2 (BioGRID) [PMID 25963833]; MECP2 (BIND) [PMID 14633992]; METTL1 (BioGRID) [PMID 22863883]; METTL21A (IntAct/BioGRID) [PMID 32296183].
ARPC4 interacts with MOB4 (BioGRID) [PMID 37536630]; MOV10 (BioGRID) [PMID 22658674]; MYC (BIND/BioGRID) [PMID 12808131, 29467282, 35013218]; MYH9 (IntAct/BioGRID) [PMID 26496610]; MYO18A (IntAct/BioGRID) [PMID 26496610]; MYO19 (IntAct/BioGRID) [PMID 26496610]; MYO1E (BioGRID) [PMID 26344197]; NELFCD (IntAct/BioGRID) [PMID 16169070]; NIF3L1 (BioGRID) [PMID 22863883]; NPC1 (BioGRID) [PMID 33144569]; NR2C2 (BioGRID) [PMID 30463901]; NUFIP2 (BioGRID) [PMID 33961781]; NUPR1 (BioGRID) [PMID 32780723]; NXF1 (BioGRID) [PMID 22658674]; PDHA1 (IntAct/BioGRID) [PMID 29128334]; PDIA6 (BioGRID) [PMID 22863883]; PDLIM7 (IntAct/BioGRID) [PMID 26496610]; PFN2 (IntAct/BioGRID) [PMID 27173435]; PIAS2 (BIND) [PMID 15580267]; PLEKHA4 (BioGRID) [PMID 31091453]; PNMA5 (IntAct/BioGRID) [PMID 25416956, 31515488, 32296183]; POLR2A (BIND) [PMID 15546612]; PPP1CB (IntAct/BioGRID) [PMID 26496610]; PPP2CA (BioGRID) [PMID 22863883]; PRKACB (BioGRID) [PMID 22863883].
ARPC4 interacts with PRKN (BioGRID) [PMID 35256949, 35509820]; RAF1 (BioGRID) [PMID 36244648]; RASA1 (IntAct/BioGRID) [PMID 31980649]; RBL2 (BIND) [PMID 15525513]; RBM39 (BioGRID) [PMID 28302793]; RBPJ (BIND) [PMID 15546612]; RECQL4 (BioGRID) [PMID 29229926]; REST (BIND) [PMID 15035981]; RHOBTB2 (BioGRID) [PMID 31871319]; RNF130 (IntAct) [PMID 16169070]; RNF2 (BioGRID) [PMID 24457600]; RPA1 (BioGRID) [PMID 22863883]; RPA3 (BioGRID) [PMID 22863883]; RPRD1B (BioGRID) [PMID 22863883]; SCARB2 (IntAct/BioGRID) [PMID 30833792]; SENP2 (BioGRID) [PMID 29969578]; SH3BGRL (IntAct/BioGRID) [PMID 31980649]; SH3GL1 (BioGRID) [PMID 22863883]; SH3GLB1 (BioGRID) [PMID 22863883]; SIK2 (BioGRID) [PMID 33947818]; SLC25A4 (BioGRID) [PMID 31536960]; SMARCA4 (BIND) [PMID 15035981, 15616580]; SMARCA5 (BIND) [PMID 15616580]; SMARCC2 (BIND) [PMID 15035981]; SNCA (BioGRID) [PMID 36634849].
ARPC4 interacts with SOSTDC1 (BioGRID) [PMID 32801337]; SOX2 (BioGRID) [PMID 21280222]; SP1 (BIND) [PMID 15619633]; SP3 (BIND) [PMID 15619633]; SQSTM1 (BioGRID) [PMID 33545068]; STAT1 (IntAct/BioGRID) [PMID 35140242]; STAU1 (BioGRID) [PMID 23125841, 36232890]; STK26 (BioGRID) [PMID 35271311]; SUMO1 (BioGRID) [PMID 22863883]; SUPT16H (BIND) [PMID 15546612]; SYNPO (IntAct/BioGRID) [PMID 26496610]; TAF1 (BIND) [PMID 12808131]; TFRC (BioGRID) [PMID 34709727]; TMPO (BioGRID) [PMID 28902428]; TOM1L1 (BioGRID) [PMID 22863883]; TOMM70 (IntAct) [PMID 32838362]; TOP3B (BioGRID) [PMID 34709727]; TPRKB (BioGRID) [PMID 22863883]; TRIM25 (BioGRID) [PMID 29117863]; TRIM28 (BioGRID) [PMID 29955894]; TRIM37 (BioGRID) [PMID 33194618]; TRIM67 (BioGRID) [PMID 36215168]; TTLL12 (BioGRID) [PMID 22863883]; TTLL3 (BioGRID) [PMID 33961781]; TUBA3C (IntAct/BioGRID) [PMID 24981860].
ARPC4 interacts with TUBA3D (IntAct) [PMID 24981860]; TWF1 (IntAct/BioGRID) [PMID 32707033]; UBE2N (IntAct/BioGRID) [PMID 27173435]; UBE2O (BioGRID) [PMID 36273042]; UBE2Q2 (BioGRID) [PMID 16300736]; UNK (BioGRID) [PMID 25737280]; USP14 (BioGRID) [PMID 30425250]; VBP1 (BioGRID) [PMID 22863883]; VCAM1 (IntAct) [PMID 22623428]; VMP1 (IntAct/BioGRID) [PMID 30833792]; WAS (IntAct/BioGRID) [PMID 12769847]; WASL (IntAct/BioGRID) [PMID 32296183]; XPO1 (BioGRID) [PMID 26673895]; YWHAZ (BioGRID) [PMID 29530978]; ZNF547 (BioGRID) [PMID 33961781]; ZPR1 (BioGRID) [PMID 22863883]; ZRANB1 (BioGRID) [PMID 35944360].
ARPC4 is in a complex with ACTR2 (IntAct/CORUM) [PMID 9359840, 14681455, 26655834, 32661131]; ACTR3 (IntAct/CORUM) [PMID 9359840, 14681455, 26655834, 32661131]; ACTR3B (IntAct) [PMID 14681455, 26655834, 32661131]; ARPC1A (IntAct) [PMID 14681455, 26655834, 32661131]; ARPC1B (IntAct/CORUM) [PMID 9359840, 14681455, 26655834, 32661131]; ARPC2 (IntAct/CORUM) [PMID 9359840, 14681455, 26655834, 32661131]; ARPC3 (IntAct/CORUM) [PMID 9359840, 14681455, 26655834, 32661131]; ARPC5 (IntAct/CORUM) [PMID 9359840, 14681455, 26655834, 32661131]; ARPC5L (IntAct) [PMID 14681455, 26655834, 32661131].